Organism: Homo sapiens
Source: Harmonizome dataset ENCODE Transcription Factor Targets (part 1 of 3)
Set type: transcription factor
Association: target gene-transcription factor associations by binding of transcription factor near transcription start site of gene
Measurement: transcription factor DNA-binding by ChIP-seq

Genes (7092):
AAAS, AAGAB, AAK1, AAMDC, AAMP, AANAT, AAR2, AARS2, AARSD1, AASDH, AATF, ABCA11P, ABCA15P, ABCA17P, ABCA3, ABCB10, ABCB8, ABCC1, ABCC2, ABCC3, ABCC5, ABCD4, ABCE1, ABCF2, ABCF3,
ABHD13, ABHD15, ABHD17B, ABHD2, ABI1, ABITRAM, ABL1, ABLIM2, ABRAXAS2, ABT1, ABTB2, ACAA1, ACACA, ACAD10, ACAD11, ACAD8, ACAD9, ACADSB, ACADVL, ACBD3, ACBD4, ACBD5, ACBD6, ACD, ACLY,
ACO2, ACOT13, ACOT8, ACOX1, ACOX3, ACP1, ACP2, ACP6, ACSF2, ACSF3, ACTB, ACTG1, ACTL6A, ACTMAP, ACTN4, ACTR10, ACTR1A, ACTR1B, ACTR2, ACTR3, ACTR3B, ACTR3BP5, ACTR3C, ACTR6, ACTR8,
ACYP2, ADAM10, ADAM17, ADAM22, ADAMTS10, ADAR, ADARB1, ADAT1, ADAT2, ADAT3, ADCK1, ADCK5, ADGRF3, ADGRL1, ADGRV1, ADI1, ADIPOR2, ADISSP, ADK, ADM, ADNP, ADO, ADORA2B, ADPGK, ADPRM,
ADPRS, ADRM1, ADSL, ADSS2, AEBP2, AFF4, AFG1L, AFG2A, AFG2B, AFG3L1P, AFMID, AFTPH, AGAP1, AGAP6, AGAP9, AGBL3, AGBL5, AGFG1, AGFG2, AGGF1, AGK, AGO2, AGO3, AGPAT4, AGPAT5,
AGPS, AHCTF1, AHCYL1, AHCYL2, AHDC1, AHI1, AHI1-DT, AHNAK, AHRR, AHSA1, AHSA2P, AIDA, AIFM1, AIM2, AIMP1, AIMP2, AIP, AIRIM, AJM1, AJUBA, AK2, AK8, AK9, AKAP1, AKAP10,
AKAP17A, AKAP8, AKAP8L, AKIRIN1, AKIRIN2, AKR1B1, AKR1B10, AKR1B15, AKR1E2, AKT1S1, AKT2, AKTIP, ALDH16A1, ALDH3A1, ALDH3A2, ALDH4A1, ALDH6A1, ALDH7A1, ALDOA, ALG1, ALG10, ALG10B, ALG12, ALG14, ALG2,
ALG3, ALG5, ALG8, ALG9, ALKBH1, ALKBH2, ALKBH3, ALKBH4, ALKBH5, ALKBH6, ALKBH8, ALOX15P1, ALOXE3, ALPK1, ALS2, ALYREF, AMD1, AMDHD1, AMDHD2, AMIGO2, AMMECR1L, AMN1, AMT, AMZ2P1, ANAPC1,
ANAPC10, ANAPC11, ANAPC13, ANAPC15, ANAPC16, ANAPC2, ANAPC5, ANAPC7, ANG, ANGEL2, ANKFY1, ANKHD1, ANKHD1-EIF4EBP3, ANKIB1, ANKLE2, ANKMY2, ANKRA2, ANKRD1, ANKRD10, ANKRD11, ANKRD12, ANKRD13A, ANKRD13B, ANKRD16, ANKRD17,
ANKRD18A, ANKRD18B, ANKRD20A2P, ANKRD20A3P, ANKRD20A4P, ANKRD24, ANKRD27, ANKRD30BL, ANKRD36, ANKRD36B, ANKRD36BP2, ANKRD40, ANKRD42, ANKS1A, ANKS3, ANKZF1, ANLN, ANO6, ANP32A, ANP32E, ANPEP, ANTKMT, ANTXR1, ANXA2, ANXA4,
AOPEP, AP1G1, AP1M1, AP1S1, AP2A1, AP2B1, AP2M1, AP2S1, AP3B1, AP3D1, AP3M1, AP3S1, AP3S2, AP4B1, AP4E1, AP4M1, AP5M1, AP5S1, AP5Z1, APBA3, APBB2, APBB3, APEH, APEX1, APH1A,
API5, APLF, APLP1, APMAP, APOA5, APOC1, APOE, APOLD1, APOM, APOO, APOOL, APPBP2, APPL2, APRT, APTX, AQR, ARAF, ARB2A, AREL1, ARF1, ARF3, ARF4, ARFGAP1, ARFGAP2, ARFGEF2,
ARFIP1, ARFIP2, ARFRP1, ARHGAP1, ARHGAP11A, ARHGAP11B, ARHGAP19, ARHGAP19-SLIT1, ARHGAP24, ARHGAP27, ARHGAP44, ARHGDIA, ARHGEF1, ARHGEF17, ARHGEF35, ARHGEF5, ARID2, ARID3B, ARID4A, ARID4B, ARID5A, ARIH1, ARIH2, ARIH2OS, ARK2N,
ARL1, ARL10, ARL14EP, ARL16, ARL4A, ARL5B, ARL6, ARL6IP1, ARL6IP4, ARL6IP6, ARL8B, ARMC1, ARMC5, ARMC7, ARMC8, ARMCX5, ARMCX5-GPRASP2, ARMCX6, ARMH3, ARPC1A, ARPC3, ARPC4, ARPC4-TTLL3, ARPC5, ARPC5L,
ARPP19, ARRB2, ARRDC1-AS1, ARRDC3, ARSK, ART5, ARV1, ASAH1, ASAH2B, ASAP1, ASAP2, ASB13, ASB16-AS1, ASB3, ASB6, ASB7, ASB8, ASCC1, ASF1B, ASH1L, ASH2L, ASPH, ASPHD2, ASPSCR1, ASTE1,
ASXL1, ASXL2, ATAD1, ATAD2, ATAD2B, ATAD3A, ATAD3B, ATAD5, ATE1, ATF1, ATF2, ATF3, ATF4, ATF5, ATF6, ATF6B, ATF7, ATF7IP, ATG101, ATG12, ATG13, ATG14, ATG16L1, ATG16L2, ATG2A,
ATG3, ATG4A, ATG4B, ATG4C, ATG5, ATG7, ATG9A, ATIC, ATL2, ATL3, ATN1, ATP11A, ATP13A1, ATP13A2, ATP1A1, ATP1A1-AS1, ATP1B3, ATP2A2, ATP5F1A, ATP5F1B, ATP5F1D, ATP5MC1, ATP5MC2, ATP5MC3, ATP5ME,
ATP5MF, ATP5MF-PTCD1, ATP5MG, ATP5MJ, ATP5MK, ATP5PB, ATP5PD, ATP5PF, ATP5PO, ATP6AP1, ATP6AP2, ATP6V0A2, ATP6V0B, ATP6V0C, ATP6V0D1, ATP6V1A, ATP6V1C1, ATP6V1D, ATP6V1E1, ATP6V1F, ATP6V1G1, ATP6V1G2, ATP6V1H, ATP8A1, ATP9B,
ATPAF1, ATPAF2, ATPSCKMT, ATR, ATRAID, ATRIP, ATRN, ATXN1L, ATXN2, ATXN2L, ATXN3, ATXN7L2, ATXN7L3, ATXN7L3B, AUP1, AURKA, AURKAIP1, AURKB, AVPI1, AXDND1, AXL, AZI2, AZIN1, AZIN2, B3GALNT2,
B3GALT4, B3GALT6, B3GAT3, B3GNT1, B4GALT3, B4GALT4, B4GALT7, B9D1, B9D2, BABAM1, BABAM2, BACC1, BACE1, BAD, BAG1, BAG2, BAG4, BAG5, BAHCC1, BANF1, BANP, BAP1, BAX, BAZ1B, BAZ2A,
BBC3, BBIP1, BBLN, BBOF1, BBS1, BBS10, BBS4, BBS5, BBS9, BCAS2, BCAS3, BCAT2, BCCIP, BCDIN3D, BCKDHA, BCKDK, BCL2L1, BCL2L12, BCL2L2, BCL2L2-PABPN1, BCL6, BCL7A, BCL7B, BCL7C, BCL9L,
BCLAF1, BCRP3, BCS1L, BDH2, BDNF-AS, BDP1, BECN1, BET1, BET1L, BFAR, BHLHE40, BICD2, BICRA, BIN3, BIRC5, BIRC6, BIVM, BLCAP, BLM, BLOC1S1, BLOC1S1-RDH5, BLOC1S2, BLOC1S3, BLOC1S5, BLOC1S5-TXNDC5,
BLTP2, BLVRB, BLZF1, BMAL1, BMPR2, BMS1, BMS1P1, BMS1P4, BNIP1, BNIP2, BOD1, BOD1L1, BOLA1, BOLA2, BOLA2B, BOLA3, BOLA3-DT, BOP1, BORCS5, BORCS6, BORCS7, BORCS7-ASMT, BORCS8, BORCS8-MEF2B, BPGM,
BPNT1, BRAF, BRAP, BRAT1, BRCA1, BRD10, BRD3, BRD3OS, BRD7, BRD8, BRD9, BRF2, BRI3BP, BRIX1, BRME1, BRMS1, BRMS1L, BROX, BRPF1, BRWD3, BSCL2, BSG, BTAF1, BTBD1, BTBD10,
BTD, BTF3, BTF3L4, BTG1, BTRC, BUB1B, BUB3, BUD13, BUD23, BUD31, BYSL, BZW1, BZW2, C10orf88, C11orf24, C11ORF48, C11orf58, C11orf68, C12orf43, C12orf57, C12orf60, C15orf40, C15orf61, C16orf46, C16orf86,
C16orf95, C17orf100, C17orf58, C17orf75, C18ORF21, C18orf32, C19orf12, C19orf25, C19orf33, C19orf44, C19orf47, C19orf48P, C19orf53, C19orf73, C19orf81, C1D, C1orf122, C1orf159, C1orf174, C1orf35, C1orf52, C1orf56, C1orf74, C1QBP, C1R,
C1RL, C1RL-AS1, C20orf96, C21orf91, C22orf23, C22orf39, C22orf46P, C2CD3, C2CD5, C2orf42, C2orf68, C2orf78, C3orf18, C3orf38, C4orf46, C5orf15, C5orf22, C5orf24, C5orf34, C5orf58, C6orf120, C6orf52, C6orf62, C6orf89, C7orf25,
C8G, C8orf33, C8orf44, C8orf44-SGK3, C8orf58, C8orf76, C8orf82, C9orf163, C9orf43, C9orf72, C9orf78, C9orf85, CA11, CA5BP1, CAAP1, CAB39, CAB39L, CABLES1, CABLES2, CACNA1F, CACNA1G, CACNB3, CACNG8, CACTIN, CACUL1,
CACYBP, CAD, CADM4, CALCOCO1, CALCOCO2, CALM1, CALM2, CALM3, CALR, CALR3, CALU, CAMKMT, CAMLG, CAMTA2, CAND1, CANT1, CANX, CAP1, CAPN10, CAPN15, CAPN2, CAPNS1, CAPRIN1, CAPS2, CAPZA1,
CARD8, CARD8-AS1, CARF, CARS1, CASC3, CASKIN2, CASP8, CASP9, CAST, CASTOR2, CASTOR3P, CATSPERD, CATSPERG, CATSPERZ, CAVIN1, CBLL1, CBR4, CBX1, CBX2, CBX3, CBX4, CBX5, CBY1, CC2D1A, CC2D2B,
CCAR1, CCAR2, CCDC102B, CCDC107, CCDC117, CCDC12, CCDC121, CCDC124, CCDC126, CCDC13, CCDC137, CCDC142, CCDC144A, CCDC146, CCDC150, CCDC152, CCDC157, CCDC163, CCDC167, CCDC174, CCDC18, CCDC180, CCDC191, CCDC22, CCDC25,
CCDC28A, CCDC38, CCDC43, CCDC47, CCDC50, CCDC51, CCDC57, CCDC59, CCDC6, CCDC61, CCDC71, CCDC77, CCDC8, CCDC80, CCDC85B, CCDC85C, CCDC86, CCDC88A, CCDC88C, CCDC9, CCDC90B, CCDC97, CCNA2, CCNB2, CCNC,
CCND1, CCND3, CCNI, CCNK, CCNL1, CCNL2, CCNT1, CCNT2, CCNYL1, CCP110, CCPG1, CCT2, CCT3, CCT4, CCT5, CCT6A, CCT6B, CCT7, CCT8, CCZ1, CCZ1B, CD151, CD164, CD2BP2, CD320,
CD33, CD5, CD55, CD68, CDC123, CDC16, CDC20, CDC23, CDC25A, CDC25B, CDC26, CDC27, CDC34, CDC37L1, CDC40, CDC42, CDC42BPG, CDC42EP2, CDC42EP4, CDC42SE1, CDC45, CDC6, CDC73, CDCA2, CDCA3,
CDCA4, CDCA5, CDCA7, CDCA7L, CDCA8, CDIN1, CDIP1, CDIPT, CDK1, CDK10, CDK11A, CDK11B, CDK12, CDK13, CDK16, CDK17, CDK19, CDK20, CDK2AP2, CDK4, CDK5, CDK5RAP1, CDK5RAP2, CDK5RAP3, CDK8,
CDK9, CDKAL1, CDKL3, CDKN2AIP, CDNF, CDON, CDT1, CDV3, CEBPB, CEBPG, CEBPZ, CELF1, CELSR3, CEMP1, CENPA, CENPBD1P, CENPE, CENPF, CENPH, CENPK, CENPL, CENPN, CENPO, CENPP, CENPQ,
CENPS, CENPS-CORT, CENPT, CENPW, CEP104, CEP120, CEP162, CEP164, CEP170, CEP192, CEP20, CEP250, CEP290, CEP350, CEP41, CEP44, CEP57, CEP57L1, CEP63, CEP76, CEP89, CEP95, CEP97, CEPT1, CERT1,
CES2, CETN3, CFAP144, CFAP20, CFAP221, CFAP263, CFAP298, CFAP36, CFAP410, CFAP418, CFAP43, CFAP46, CFAP52, CFAP61, CFAP65, CFAP68, CFAP74, CFAP77, CFAP95, CFAP97D1, CFDP1, CFL1, CFL1P1, CFLAR, CGB7,
CGGBP1, CHAC2, CHAF1A, CHCHD1, CHCHD2, CHCHD3, CHCHD4, CHCHD5, CHCHD6, CHD2, CHD8, CHEK1, CHEK2, CHEK2P2, CHERP, CHFR, CHLSN, CHM, CHMP1A, CHMP1B, CHMP2A, CHMP2B, CHMP3, CHMP4A, CHMP4B,
CHMP5, CHMP6, CHORDC1, CHP1, CHPF2, CHRAC1, CHRNB2, CHSY1, CHTF8, CHTOP, CHUK, CHURC1, CHURC1-FNTB, CIAO1, CIAO2A, CIAO2B, CIAO3, CIAPIN1, CIC, CIDECP1, CIMAP1D, CINP, CIP2A, CIPC, CIRBP,
CIRBP-AS1, CIRSR, CISD3, CISH, CITED2, CIZ1, CKAP5, CKLF, CKLF-CMTM1, CKMT1A, CKMT1B, CKS1B, CKS2, CLASP1, CLASRP, CLCF1, CLCN2, CLCN6, CLCN7, CLDN12, CLDN6, CLDND1, CLEC11A, CLEC16A, CLHC1,
CLINT1, CLIP1, CLK1, CLK2, CLN3, CLNS1A, CLOCK, CLP1, CLPB, CLPP, CLPTM1, CLPTM1L, CLPX, CLTA, CLTC, CLU, CLUH, CMAS, CMC1, CMC2, CMPK1, CMSS1, CMTR1, CNEP1R1, CNIH1,
CNIH4, CNNM2, CNOT1, CNOT10, CNOT11, CNOT2, CNOT3, CNOT4, CNOT6, CNOT7, CNOT8, CNOT9, CNP, CNPPD1, CNPY2, CNPY3, CNPY4, CNST, CNTD1, CNTROB, COA1, COA3, COA4, COA5, COA6,
COA8, COASY, COG1, COG2, COG3, COG4, COG5, COG7, COG8, COIL, COL1A1, COL7A1, COL8A2, COMMD1, COMMD10, COMMD2, COMMD4, COMMD5, COMMD6, COMMD9, COMTD1, COP1, COPA, COPB1, COPB2,
COPE, COPS2, COPS3, COPS4, COPS5, COPS6, COPS7A, COPS7B, COPS8, COPS9, COPZ1, COQ10A, COQ10B, COQ3, COQ4, COQ5, COQ6, COQ7, COQ8A, COQ8B, COQ9, COTL1, COX10, COX11, COX14,
COX15, COX16, COX17, COX18, COX19, COX20, COX4I1, COX5A, COX5B, COX6A1, COX6B1, COX6C, COX7A2, COX7A2L, COX7B, COX7C, COX8A, COXFA4, CPAP, CPE, CPEB3, CPEB4, CPNE1, CPNE8, CPOX,
CPPED1, CPSF1, CPSF2, CPSF3, CPSF4, CPSF7, CRADD, CRAT, CRBN, CRCP, CREB3, CREB3L4, CREBL2, CREBRF, CRELD2, CRIM1, CRIP1, CRIPT, CRK, CRLF3, CRLS1, CRNDE, CRSP8P, CRTC2, CRYZ,
CRYZL1, CSAD, CSAG1, CSDE1, CSE1L, CSKMT, CSNK1A1, CSNK1D, CSNK1G1, CSNK1G2, CSNK2A1, CSRNP2, CSTF1, CSTF2, CSTF2T, CSTF3, CSTPP1, CT45A2, CT45A3, CT62, CTAGE15, CTAGE4, CTAGE6, CTAGE9, CTC1,
CTCF, CTDNEP1, CTDP1, CTDSP1, CTDSPL2, CTF1, CTIF, CTNNA1, CTNNB1, CTNNBL1, CTNS, CTR9, CTSA, CTSF, CTSL, CTSLP2, CTTN, CTU1, CTU2, CUEDC2, CUL2, CUL4A, CUL9, CUTA, CUTC,
CWC15, CWC22, CWC25, CWC27, CWF19L1, CWF19L2, CXCL2, CXorf58, CXXC1, CYB561, CYB561A3, CYB561D2, CYB5B, CYB5D1, CYB5D2, CYB5R5, CYBC1, CYC1, CYCS, CYLD, CYP20A1, CYP24A1, CYP2S1, CYP39A1, CYP46A1,
CYP4F11, CYP4F24P, CYP51A1, CYREN, CYRIB, CYSRT1, CYSTM1, CYTH2, CZIB, D2HGDH, DAAM1, DAB2, DACT3, DAGLA, DAGLB, DALRD3, DAP3, DAPK3, DARS2, DAZAP1, DAZAP2, DBF4B, DBIL5P, DBNL, DBP,
DCAF1, DCAF10, DCAF11, DCAF12, DCAF13, DCAF17, DCAF5, DCAF6, DCAF7, DCAF8, DCAKD, DCDC1, DCLRE1A, DCLRE1B, DCLRE1C, DCP1A, DCP1B, DCP2, DCPH1, DCPS, DCTN1, DCTN2, DCTN4, DCTN5, DCTN6,
DCTPP1, DCUN1D2, DCUN1D3, DCUN1D4, DCUN1D5, DDA1, DDB1, DDB2, DDIAS, DDIT3, DDIT4, DDOST, DDRGK1, DDTL, DDX1, DDX11, DDX11L10, DDX11L2, DDX12P, DDX17, DDX18, DDX19A, DDX20, DDX21, DDX23,
DDX25, DDX27, DDX28, DDX31, DDX39B, DDX3X, DDX41, DDX42, DDX46, DDX47, DDX49, DDX5, DDX50, DDX51, DDX54, DDX55, DDX56, DDX59, DEAF1, DECR1, DECR2, DEDD, DEDD2, DEF6, DELE1,
DENND1A, DENND3, DENND4A, DENND4B, DENR, DEPDC1B, DEPTOR, DERL1, DERL2, DESI1, DESI2, DET1, DFFA, DFFB, DGAT1, DGAT2, DGCR8, DGUOK, DHDDS, DHFR2, DHPS, DHRS1, DHRS13, DHRS3, DHRSX,
DHX29, DHX30, DHX33, DHX34, DHX35, DHX36, DHX37, DHX38, DHX40, DHX57, DHX8, DHX9, DIABLO, DIAPH1, DICER1, DICER1-AS1, DIDO1, DIMT1, DIS3, DIS3L2, DISP3, DKK1, DKKL1, DLAT, DLD,
DLG2, DLG4, DLL3, DLST, DLX1, DMAC1, DMAC2, DMAP1, DMPK, DMTF1, DMWD, DMXL1, DNAAF10, DNAAF11, DNAAF19, DNAAF2, DNAAF3, DNAAF4-CCPG1, DNAAF5, DNAAF8, DNAJA1, DNAJA2, DNAJA3, DNAJB11, DNAJB12,
DNAJB13, DNAJB2, DNAJB4, DNAJB5, DNAJB6, DNAJB9, DNAJC11, DNAJC12, DNAJC14, DNAJC16, DNAJC17, DNAJC18, DNAJC19, DNAJC2, DNAJC22, DNAJC24, DNAJC25, DNAJC25-GNG10, DNAJC27, DNAJC27-AS1, DNAJC28, DNAJC30, DNAJC7, DNAJC9, DNAJC9-AS1,
DNAL1, DNLZ, DNM1, DNM1L, DNM1P41, DNM2, DNMT1, DNTTIP1, DNTTIP2, DOCK2, DOCK4, DOCK5, DOHH, DOLK, DOLPP1, DOT1L, DPAGT1, DPCD, DPF1, DPH1, DPH2, DPH3, DPH5, DPH6, DPH7,
DPM1, DPM2, DPM3, DPP3, DPP8, DPP9, DPY19L3, DPY19L4, DPY30, DPYSL5, DQX1, DR1, DRAM2, DRAP1, DRC2, DRC3, DRC7, DRC8, DRG2, DROSHA, DSTN, DSTYK, DTL, DTWD1, DTX2,
DTYMK, DUS1L, DUS2, DUS3L, DUS4L, DUSP1, DUSP10, DUSP11, DUSP12, DUSP14, DUSP28, DUSP29, DUSP3, DUSP5P1, DUSP6, DUT, DUX4, DUX4L2, DUX4L3, DUX4L4, DUX4L5, DUX4L6, DUX4L7, DUX4L8, DVL2,
DXO, DYM, DYNC1H1, DYNC1I2, DYNC1LI2, DYNC2H1, DYNC2I1, DYNC2I2, DYNC2LI1, DYNLL1, DYNLRB1, DYNLRB2, DYNLT2, DYRK1A, DYRK1B, DZANK1, DZIP3, E2F4, E2F6, E4F1, EAF1, EAPP, EARS2, EBAG9, ECD,
ECE2, ECH1, ECHDC1, ECI1, ECPAS, ECSIT, EDC3, EDC4, EDEM2, EDEM3, EDF1, EDRF1, EED, EEF1A1, EEF1AKMT2, EEF1AKMT3, EEF1B2, EEF1D, EEF1E1, EEF1E1-BLOC1S5, EEF1G, EEF2K, EEFSEC, EFCAB12, EFCAB13,
EFCAB14, EFCAB7, EFHD1, EFL1, EFNA5, EFTUD2, EGLN2, EGR1, EHD1, EHD2, EHD3, EHMT1, EI24, EID2B, EID3, EIF1, EIF1AD, EIF1B, EIF2A, EIF2AK3, EIF2B1, EIF2B2, EIF2B3, EIF2B4, EIF2B5,
EIF2D, EIF2S1, EIF2S2, EIF2S3, EIF3A, EIF3B, EIF3CL, EIF3D, EIF3E, EIF3F, EIF3G, EIF3H, EIF3I, EIF3J, EIF3K, EIF3L, EIF3M, EIF4A1, EIF4A2, EIF4A3, EIF4B, EIF4E, EIF4E2, EIF4EBP1, EIF4G2,
EIF4H, EIF5, EIF5A, EIF5B, EIF6, EIPR1, ELAC1, ELAC2, ELAVL1, ELF3, ELK4, ELL3, ELMOD3, ELOA, ELOA3BP, ELOA3P, ELOB, ELOC, ELP1, ELP2, ELP3, ELP5, ELP6, EMC1, EMC10,
EMC3, EMC4, EMC6, EMC7, EMC8, EME1, EME2, EMG1, EML2, EML6, EMP3, EMSY, ENDOG, ENDOV, ENGASE, ENKD1, ENKUR, ENO1, ENO1-AS1, ENO3, ENOX2, ENSA, ENTPD3-AS1, ENTPD5, ENTR1,
ENTREP3, ENY2, EOLA1, EOLA2, EP400, EPB41L4A-AS1, EPC1, EPC2, EPCIP-AS1, EPM2AIP1, EPN1, EPN2, EPOP, EPRS1, ERAL1, ERAP1, ERBB2, ERBB3, ERC1, ERCC1, ERCC3, ERCC5, ERCC6L2, ERCC6L2-AS1, ERCC8,
ERF, ERG28, ERGIC2, ERH, ERI1, ERI2, ERI3, ERICH6, ERLEC1, ERLIN1, ERLIN2, ERMARD, ERO1B, ERP29, ERP44, ERRFI1, ESCO2, ESF1, ESPL1, ESR2, ESRP2, ESRRA, ESS2, ESYT2, ETAA1,
ETF1, ETFA, ETFB, ETFDH, ETV2, ETV3, ETV4, ETV6, EVI5L, EWSR1, EXD1, EXD2, EXD3, EXO1, EXOC1, EXOC2, EXOC3, EXOC3-AS1, EXOC3L1, EXOC4, EXOC5, EXOC6B, EXOC7, EXOC8, EXOSC1,
EXOSC10, EXOSC2, EXOSC3, EXOSC4, EXOSC5, EXOSC6, EXOSC7, EXOSC8, EXOSC9, EXTL2, EYA3, EZH1, FAABTP, FAAP100, FAAP24, FABP5P3, FADD, FADS1, FAF1, FAF2, FAH, FAHD1, FAHD2A, FAM110A, FAM114A2,
FAM117B, FAM120A, FAM120AOS, FAM120B, FAM120C, FAM131A, FAM133B, FAM135A, FAM138A, FAM138B, FAM138C, FAM138D, FAM138E, FAM138F, FAM13A, FAM149B1, FAM156A, FAM157A, FAM161A, FAM161B, FAM162A, FAM168A, FAM168B, FAM174A, FAM174C,
FAM182B, FAM185A, FAM193B, FAM201A, FAM204A, FAM20B, FAM216A, FAM222A, FAM222B, FAM223A, FAM223B, FAM225A, FAM225B, FAM227B, FAM229B, FAM234B, FAM25A, FAM27B, FAM27C, FAM32A, FAM43A, FAM53C, FAM66A, FAM66D, FAM66E,
FAM76A, FAM76B, FAM78A, FAM86B1, FAM86B2, FAM86C1P, FAM86C2P, FAM86FP, FAM86HP, FAM89B, FAN1, FANCC, FANCD2, FANCF, FANCG, FANCI, FANCM, FARS2, FARSA, FARSB, FASN, FASTK, FASTKD1, FASTKD2, FASTKD3,
FASTKD4, FASTKD5, FAU, FBF1, FBH1, FBL, FBLN1, FBXL14, FBXL15, FBXL16, FBXL17, FBXL18, FBXL19, FBXL19-AS1, FBXL20, FBXL6, FBXL9P, FBXO11, FBXO15, FBXO17, FBXO22, FBXO24, FBXO28, FBXO31, FBXO33,
FBXO36, FBXO38, FBXO4, FBXO45, FBXO46, FBXO48, FBXO5, FBXO7, FBXO8, FBXO9, FBXW11, FBXW2, FBXW5, FBXW7, FBXW8, FBXW9, FCF1, FCHO2, FCHSD2, FCSK, FDPS, FDX2, FDXACB1, FDXR, FEM1A,
FEM1B, FEN1, FER, FERRY3, FGA, FGD6, FGF11, FGF14-IT1, FGF23, FGF7P3, FGF7P6, FGFR1, FGFR2, FGL1, FHIP1B, FHIT, FIBP, FIG4, FIGNL1, FIRRM, FIS1, FITM2, FIZ1, FKBP10, FKBP14,
FKBP15, FKBP1A, FKBP1A-SDCBP2, FKBP2, FKBP3, FKBP4, FKBPL, FKTN, FLAD1, FLCN, FLII, FLJ13224, FLJ30679, FLJ33581, FLJ36000, FLJ37035, FLNA, FLT3LG, FLYWCH2, FMC1, FMNL2, FMNL3, FN3KRP, FNBP4, FNTA,
FNTB, FOS, FOSB, FOSL1, FOSL2, FOXA3, FOXD4L4, FOXD4L5, FOXH1, FOXJ1, FOXJ3, FOXK2, FOXM1, FOXO4, FOXRED1, FPGS, FRA10AC1, FRAT1, FRAT2, FRG1, FRG1BP, FRMD6-AS1, FRS2, FRS3, FSAF1,
FSD1, FSIP1, FTH1, FTL, FTO, FTSJ1, FTSJ3, FUBP3, FUNDC1, FUNDC2, FUS, FUT2BP, FUZ, FYCO1, FYRD1, FZD2, FZR1, G3BP1, G6PC3, G6PD, GAB1, GABARAP, GABARAPL1, GABPA, GABPB1,
GABPB1-IT1, GABPB2, GADD45A, GADD45B, GADD45GIP1, GAGE2A, GAGE2B, GAGE2D, GAK, GALC, GALE, GALK2, GALM, GALNS, GALNT10, GALNT4, GALR2, GAN, GANAB, GANC, GAPDH, GAPVD1, GAR1, GARIN5A, GARRE1,
GARS1, GART, GAS2L1, GAS5, GATAD2B, GATB, GATC, GBA1, GBA1LP, GBA2, GBE1, GBF1, GCC1, GCC2, GCFC2, GCGR, GCLC, GCN1, GCNT3, GDAP1, GDAP2, GDE1, GDF9, GDI2, GEMIN2,
GEMIN4, GEMIN5, GEMIN6, GEMIN7, GEMIN8, GEMIN8P4, GEN1, GET3, GET4, GFER, GFM1, GFM2, GFUS, GGA1, GGA3, GGCT, GGCX, GGH, GGN, GGNBP2, GGPS1, GGT3P, GGT5, GGTLC1, GGTLC2,
GHITM, GID4, GID8, GIN1, GINS1, GINS3, GIPC1, GIPR, GIT1, GIT2, GLA, GLB1, GLB1L, GLE1, GLG1, GLI1, GLI4, GLO1, GLOD4, GLRX2, GLRX3, GLRX5, GLT8D1, GLTP, GLTPD2,
GLUD1, GLYCTK, GMCL1, GMEB2, GMFB, GMPPA, GMPPB, GMPR2, GNA13, GNB1, GNB2, GNG3, GNL2, GNL3, GNPAT, GNPTG, GNRHR2, GNS, GOLGA1, GOLGA3, GOLGA4, GOLGA5, GOLGA6B, GOLGA6C, GOLGA6D,
GOLGA6L1, GOLGA6L10, GOLGA6L5P, GOLGA6L6, GOLGA6L9, GOLGA7, GOLGA8CP, GOLGA8EP, GOLGA8F, GOLGA8G, GOLGB1, GOLM2, GOLT1B, GON4L, GON7, GOPC, GORAB, GORASP1, GORASP2, GOSR1, GOSR2, GOT1, GOT2, GP1BB, GPAA1,
GPALPP1, GPAM, GPATCH1, GPATCH2, GPATCH3, GPATCH4, GPATCH8, GPBP1, GPBP1L1, GPD1L, GPHN, GPKOW, GPN1, GPN2, GPN3, GPR107, GPR108, GPR137, GPR32, GPRASP3, GPRC5A, GPRC5C, GPS1, GPS2, GPT2,
GPX8, GRAMD1A, GRAMD2A, GRB7, GRIPAP1, GRK4, GRK5, GRK6, GRN, GRPEL2, GRWD1, GSDMD, GSE1, GSG1, GSK3A, GSK3B, GSPT1, GSS, GSTA4, GSTCD, GSTO2, GSTP1, GSTZ1, GTF2A1, GTF2A2,
GTF2B, GTF2E1, GTF2E2, GTF2F1, GTF2F2, GTF2H1, GTF2H2, GTF2H2B, GTF2H2C, GTF2H2C_2, GTF2H3, GTF2I, GTF2IP1, GTF2IRD2, GTF2IRD2B, GTF3C2, GTF3C3, GTF3C4, GTF3C5, GTF3C6, GTPBP10, GTPBP2, GTPBP4, GTPBP8, GTSE1,
GTSE1-DT, GUCD1, GUF1, GUK1, GUSB, GUSBP1, GUSBP11, GUSBP15, GUSBP2, GUSBP3, GUSBP4, GUSBP9, GYPA, GYPB, GYPE, GYS1, H1-2, H1-3, H1-4, H2AC11, H2AC12, H2AC13, H2AC14, H2AC15, H2AC16,
H2AC17, H2AC18, H2AC19, H2AC20, H2AC21, H2AC25, H2AC4, H2AC6, H2AJ, H2AX, H2AZ1, H2AZ2, H2BC10, H2BC11, H2BC12, H2BC13, H2BC14, H2BC15, H2BC17, H2BC18, H2BC20P, H2BC21, H2BC26, H2BC4, H2BC5,
H2BP1, H3-3A, H3-3B, H3C1, H3C10, H3C13, H3C14, H3C15, H3C2, H3C6, H3C8, H3P6, H4C1, H4C11, H4C12, H4C14, H4C15, H4C16, H4C2, H4C3, H4C4, H4C5, H4C8, HACD2, HACE1,
HACL1, HADHA, HADHB, HAGH, HAP1, HAPLN3, HAPSTR1, HARBI1, HARS1, HARS2, HASPIN, HAUS1, HAUS4, HAUS5, HAUS6, HAUS8, HAX1, HBP1, HBQ1, HBS1L, HCFC1, HCFC1R1, HCFC2, HCG11, HCG18,
HDAC1, HDAC2, HDAC4, HDAC5, HDAC6, HDAC7, HDAC8, HDDC3, HDGF, HDHD5-AS1, HDLBP, HEATR1, HEATR5A, HEATR6, HECTD1, HECTD3, HELQ, HEMK1, HERC2P3, HERC5, HERPUD2, HES7, HEXA, HEXA-AS1, HEXD,
HEXIM1, HEXIM2, HGS, HIBCH, HIC1, HIC2, HIF1AN, HIGD2A, HIGD2B, HIKESHI, HILPDA, HINT1, HINT2, HINT3, HIPK1, HIPK3, HIRA, HIRIP3, HJURP, HMBOX1, HMG20A, HMGB2, HMGCL, HMGCR, HMGCS1,
HMGN4, HMGXB3, HMGXB4, HMMR, HNF1A, HNF1B, HNRNPA0, HNRNPA1, HNRNPA1L2, HNRNPA1P10, HNRNPA2B1, HNRNPA3, HNRNPAB, HNRNPC, HNRNPD, HNRNPF, HNRNPH1, HNRNPH2, HNRNPH3, HNRNPK, HNRNPL, HNRNPLL, HNRNPU, HNRNPUL1, HNRNPUL2,
HNRNPUL2-BSCL2, HOMER3, HOOK2, HOXB6, HOXB7, HOXB9, HOXC4, HOXC5, HOXC6, HOXC9, HPD, HPS4, HPS5, HROB, HS2ST1, HSBP1, HSCB, HSD11B1L, HSD17B12, HSD17B14, HSD17B4, HSD17B7, HSD17B7P2, HSF1, HSF2BP

Gene set: SIX5
SIX homeobox 5. The protein encoded by this gene is a homeodomain-containing transcription factor that appears to function in the regulation of organogenesis. This gene is located downstream of the dystrophia myotonica-protein kinase gene. Mutations in this gene are a cause of branchiootorenal syndrome type 2. [provided by RefSeq, Jul 2009] (NCBI Entrez Gene Database, 147912)
Link: http://www.ncbi.nlm.nih.gov/gene/147912
